GO term: interleukin-1 type II receptor antagonist activity
Species: Mus musculus
Database: Gene Ontology annotations
Description: Blocks the binding of interleukin-1 to interleukin-1 type II receptors.
Identifier: GO:0045353
Synonyms: IL-1ra type II
Parent terms: is a interleukin-1 receptor antagonist activity
Aspect: molecular function
Evidence codes: IEA electronic annotation; ISO sequence orthology

Genes annotated directly (1):
- Il1rn (interleukin 1 receptor antagonist): enables, IEA; ISO
